Pathway: Mitochondrial biogenesis
Species: Rattus norvegicus
Database: Reactome, Enrichment Map gene sets
Identifier: 10186015
Note: members projected from human orthologs

Genes (31):
- Atp5f1c (ATP synthase F1 subunit gamma)
- Sirt3 (sirtuin 3)
- Idh2 (isocitrate dehydrogenase (NADP(+)) 2)
- Cycs (cytochrome c, somatic)
- Atp5po (ATP synthase peripheral stalk subunit OSCP)
- Atp5f1b (ATP synthase F1 subunit beta)
- Atp5mc2 (ATP synthase membrane subunit c locus 2)
- Dmac2l (distal membrane arm assembly component 2 like)
- Atp5me (ATP synthase membrane subunit e)
- mt-Atp6 (ATP synthase 6, mitochondrial)
- Atp5f1d (ATP synthase F1 subunit delta)
- Atp5mc3 (ATP synthase membrane subunit c locus 3)
- Atp5mg (ATP synthase membrane subunit G)
- Atp5mk (ATP synthase membrane subunit K)
- Cycsl3 (cytochrome c, somatic like 3)
- mt-Atp8 (ATP synthase 8, mitochondrial)
- Atp5mc1 (ATP synthase membrane subunit c locus 1)
- Glud1 (glutamate dehydrogenase 1)
- Sod2 (superoxide dismutase 2)
- Sirt5 (sirtuin 5)
- Sirt4 (sirtuin 4)
- Atp5f1a (ATP synthase F1 subunit alpha)
- Atp5f1e (ATP synthase F1 subunit epsilon)
- Cycsl2 (cytochrome c, somatic like 2)
- Atp5pf (ATP synthase peripheral stalk subunit F6)
- Atp5mf (ATP synthase membrane subunit f)
- Gabpb1 (GA binding protein transcription factor subunit beta 1)
- Atp5pd (ATP synthase peripheral stalk subunit d)
- Atp5pb (ATP synthase peripheral stalk-membrane subunit b)
- Acss2 (acyl-CoA synthetase short-chain family member 2)
- Gabpa (GA binding protein transcription factor subunit alpha)
